Organism: Homo sapiens
Source: MSigDB 2026.2.Hs, GO biological process

Members (11):
CD46, HLA-DRA, HLA-DRB1, IFNL1, IL12B, IL12RB1, IL23A, IL23R, PCK1, ST3GAL1, TNFSF4

Gene set: GOBP_IMMUNOLOGICAL_MEMORY_FORMATION_PROCESS
immunological memory formation process
Exact source: GO:0090715
